# msl-2 (male-specific lethal 2) (part 1 of 2)

Organism: Drosophila melanogaster
Source: GTRD 18.06
Method: at least one ChIP-seq meta-cluster of the factor in the promoter, -1000 to +100 bp from the transcription start site

Bound genes (4420):
128up, 14-3-3epsilon, 14-3-3zeta, 4E-T, 5-HT2B, a6, Aatf, ABCB7, Abcd1, Abcd3, abd-A, Abl, Abp1, abs, Ac78C, Acat1, ACC, Acer, Ack, Acn, acs, Acsl, Acsx1R, Acsx2, Act42A,
Act5C, Actbeta, Actn, Actn3, ACXD, Acyp, Adar, Adat1, Adck1, Adck5, Adf1, Adgf-A, Adgf-A2, AdipoR, Adk2, Aduk, Aef1, Afg3l2, AGBE, AgmNAT, AGO1, Agpat1, Agpat4, Agps, agt,
AIMP1, Ak6, Akap200, akirin, Akr1B, Akt, AlaRS-m, alc, Ald1, Aldh-III, Aldh7A1, Alg-2, Alg13, Alg3, Alg7, Alh, alien, Alp12, alph, alpha-Cat, alpha-Catr, alpha-Est1, alpha-Est2, alpha-Est3, alpha-Man-Ia,
alpha-Man-Ib, alpha-Man-IIb, alphaTub84B, Alr, Als2, alt, amon, AMPdeam, Amph, AMPKalpha, amrt, Amun, ana1, ana2, ana3, Ance, anchor, angel, Ank, anne, anox, Anp, Ant2, AnxB11, AnxB9,
ap, AP-1-2beta, AP-1gamma, AP-1sigma, AP-2alpha, AP-2sigma, Apc, Apc2, aPKC, apolpp, app, APP-BP1, Appl, Aprt, Aps, apt, Apt1, Aptx, AQP, Arc1, Arf1, Arf4, Arf6, ArfGAP1, ArfGAP3,
Arfip, Arfrp1, Argk2, Arglu1, Argp, ArgRS, ari-1, ari-2, Arl2, Arl4, Arl6IP1, armi, Arms, Arp1, Arp10, Arp3, Arp53D, Arpc1, Arpc2, Arpc4, arr, Ars2, Art1, Art3, Art4,
Art7, Art8, Arv1, Asator, asf1, ash2, AsnS, ASPP, AspRS, AspRS-m, asrij, asRNA:CR42871, asRNA:CR43243, asRNA:CR43257, asRNA:CR43425, asRNA:CR43465, asRNA:CR43467, asRNA:CR43481, asRNA:CR43629, asRNA:CR43820, asRNA:CR43964, asRNA:CR44019, asRNA:CR44029, asRNA:CR44030, asRNA:CR44031,
asRNA:CR44107, asRNA:CR44168, asRNA:CR44169, asRNA:CR44367, asRNA:CR44381, asRNA:CR44653, asRNA:CR44690, asRNA:CR44850, asRNA:CR44962, asRNA:CR44982, asRNA:CR44989, asRNA:CR45000, asRNA:CR45009, asRNA:CR45126, asRNA:CR45135, asRNA:CR45139, asRNA:CR45142, asRNA:CR45264, asRNA:CR45479, asRNA:CR45612, asRNA:CR45620, asRNA:CR45623, asRNA:CR45714, asRNA:CR45828, asRNA:CR45891,
asRNA:CR45895, asRNA:CR45908, asRNA:CR45925, asRNA:CR46005, asRNA:CR46048, asRNA:CR46070, asRNA:CR46082, asRNA:CR46104, asRNA:CR46262, asRNA:CR46263, ast, asun, Asx, Atat, ATbp, Atet, Atf3, Atf6, Atg13, Atg16, Atg18a, Atg18b, Atg2, Atg5, Atg6,
Atg8a, atl, atms, atos, Atox1, ATP6AP2, ATP7, ATP8A, Atpalpha, ATPsynbeta, ATPsynC, ATPsynCF6, ATPsynD, ATPsynF, ATPsyngamma, ATPsynO, Atx2, Atxn7, aurA, aus, aux, ave, Aven, awd, Axn,
axo, Axs, B4, B52, bab2, Baldspot, ball, bam, Bap111, Bap170, Bap60, barc, bark, baz, bbc, bbg, BBIP1, BBS1, bbx, Bcat, bcd, bchs, BckdhA, BckdhB, BCL7-like,
bcn92, bdg, Bdp1, bdwf, BEAF-32, beat-Ia, beg, bel, ben, Best2, Bet3, Bet5, beta'COP, beta-Man, beta-PheRS, beta4GalT7, betaCOP, betaggt-I, betaTub56D, Bhmt, bi, bic, BicD, Bicra, bigmax,
Bin1, bin3, Bka, blanks, blot, blow, blp, blw, Bmcp, bmm, bnl, boca, bocks, BOD1, boi, bol, bon, bonsai, Boot, bora, BORCS5, BORCS6, BORCS7, brat, Bre1,
Brf, brk, Brms1, Bro, bru2, Bruce, brv3, bsk, BTBD9, BtbVII, btd, BthD, btn, Btnd, Bub1, bug, Bug22, BuGZ, Bulli, bun, bves, Bx, Bx42, bys, c11.1,
c12.1, c12.2, C3G, ca, CaBP1, cac, cact, cactin, cad, Cadps, Caf1-180, Caf1-55, CAH3, CAHbeta, CalpA, Calr, Cals, Cam, CaMKI, CaMKII, Camp, cana, CanB, Cap-H2, Caper,
Capr, caps, car, CASK, caup, cav, caz, Cbl, Cbp20, cbt, Ccdc114, Ccdc85, CCHa1-R, CCT1, CCT2, CCT5, CCT6, CCT7, Ccz1, CD98hc, CDase, Cdc14, Cdc16, Cdc27, Cdc42,
Cdc45, Cdc5, Cdc6, CdGAPr, cdi, Cdk1, Cdk2, CDK2AP1, Cdk7, Cdk8, Cdk9, ced-6, CenB1A, CenG1A, Cep164, Cerk, cert, cerv, Cf2, Cftr, cg, CG10011, CG10026, CG10038, CG10053,
CG10055, CG10068, CG10077, CG10098, CG10139, CG10147, CG10175, CG10177, CG10194, CG10209, CG10232, CG10283, CG10286, CG10332, CG10333, CG10336, CG10338, CG10347, CG10353, CG10366, CG10383, CG10395, CG10417, CG10418, CG10428,
CG10431, CG10433, CG10435, CG10444, CG10445, CG10462, CG10465, CG10466, CG10467, CG10512, CG10543, CG10555, CG10561, CG10565, CG10576, CG10581, CG10584, CG10600, CG10602, CG10616, CG10628, CG10638, CG10669, CG10681, CG10702,
CG10731, CG10738, CG1074, CG10747, CG10803, CG10809, CG10863, CG10874, CG10898, CG10903, CG10904, CG10927, CG10947, CG10949, CG10959, CG10962, CG11030, CG11035, CG1105, CG11050, CG11076, CG11095, CG11109, CG11110, CG11122,
CG11127, CG11141, CG11151, CG11164, CG11168, CG11178, CG11180, CG11200, CG11247, CG11248, CG11263, CG11309, CG11357, CG11360, CG11362, CG11398, CG11403, CG11409, CG1142, CG11436, CG11444, CG11456, CG11523, CG11593, CG11596,
CG11597, CG11601, CG11608, CG11638, CG11655, CG11658, CG11696, CG11699, CG11700, CG11714, CG1172, CG11722, CG11723, CG11755, CG11779, CG11788, CG11811, CG11815, CG11825, CG11828, CG11839, CG11857, CG11882, CG11885, CG11902,
CG11927, CG11929, CG11964, CG11975, CG11983, CG12010, CG12016, CG12025, CG12054, CG12065, CG12075, CG12093, CG12096, CG12104, CG12107, CG12112, CG12118, CG12121, CG12123, CG12155, CG12159, CG12177, CG12182, CG12204, CG12213,
CG12219, CG12236, CG12237, CG12241, CG1227, CG12290, CG12299, CG12325, CG1233, CG12343, CG12375, CG12379, CG12384, CG1239, CG12391, CG12395, CG12477, CG12520, CG12541, CG12547, CG12567, CG12608, CG12617, CG12698, CG12702,
CG12713, CG12746, CG12818, CG12848, CG12849, CG12851, CG12863, CG12877, CG12895, CG12909, CG12929, CG12974, CG12986, CG13001, CG13004, CG13005, CG13014, CG13016, CG13018, CG13086, CG13088, CG1309, CG13096, CG13177, CG13192,
CG13197, CG13204, CG13293, CG13334, CG13339, CG13365, CG13369, CG13373, CG13380, CG13398, CG13430, CG1344, CG13445, CG13484, CG13501, CG13531, CG1354, CG13551, CG13560, CG1360, CG13609, CG13623, CG13630, CG13667, CG13689,
CG13692, CG13707, CG13751, CG13760, CG13775, CG13784, CG13807, CG13850, CG13893, CG13896, CG13912, CG13917, CG13926, CG13949, CG13955, CG13970, CG13982, CG13994, CG14036, CG14043, CG14085, CG14100, CG14130, CG14135, CG1416,
CG14186, CG14194, CG14200, CG14207, CG14220, CG14227, CG14230, CG14232, CG14244, CG14252, CG14270, CG14286, CG14321, CG14322, CG14339, CG1440, CG14408, CG14411, CG14414, CG14435, CG14442, CG14451, CG14464, CG14478, CG14483,
CG14511, CG14545, CG14561, CG14618, CG14621, CG14629, CG1463, CG14630, CG14641, CG14645, CG14647, CG14657, CG14664, CG14671, CG14696, CG14710, CG14712, CG14757, CG14762, CG14764, CG14777, CG14778, CG14787, CG14795, CG14810,
CG1486, CG14860, CG14893, CG14903, CG1492, CG14966, CG14971, CG14982, CG14990, CG14995, CG15011, CG15025, CG15027, CG15042, CG15047, CG15073, CG15084, CG15099, CG15111, CG15117, CG15118, CG15120, CG15141, CG15160, CG15208,
CG15209, CG15211, CG15213, CG15221, CG15247, CG15312, CG1532, CG15356, CG15362, CG15375, CG15390, CG15432, CG15435, CG15443, CG15445, CG15446, CG15465, CG15514, CG15517, CG15528, CG15530, CG15535, CG15536, CG15561, CG15601,
CG15643, CG15653, CG15701, CG1571, CG15715, CG15717, CG15739, CG15743, CG15747, CG1575, CG15767, CG15771, CG15814, CG1582, CG15879, CG15891, CG15892, CG15912, CG15914, CG15916, CG15930, CG1598, CG1607, CG1620, CG1622,
CG1628, CG1632, CG1635, CG1637, CG1648, CG1662, CG16700, CG1671, CG16717, CG16721, CG1677, CG16787, CG16812, CG16865, CG16888, CG16903, CG16952, CG16972, CG16986, CG16989, CG17002, CG1703, CG17065, CG17068, CG17078,
CG17110, CG17141, CG17162, CG17187, CG17219, CG17230, CG17249, CG17271, CG17327, CG17364, CG1737, CG17385, CG17486, CG17490, CG17493, CG1750, CG17508, CG17528, CG17544, CG17574, CG17597, CG17598, CG17600, CG17625, CG1764,
CG17681, CG17683, CG17721, CG17734, CG17746, CG17754, CG17768, CG17841, CG1785, CG17855, CG17883, CG17896, CG1792, CG17977, CG1801, CG18011, CG18048, CG18081, CG18094, CG1812, CG18170, CG1824, CG18259, CG18273, CG18343,
CG1840, CG18476, CG18508, CG18528, CG18549, CG18596, CG18659, CG18661, CG18731, CG18809, CG1896, CG1902, CG1907, CG1943, CG1965, CG1971, CG1983, CG1998, CG2004, CG2006, CG2017, CG2059, CG2076, CG2082, CG2116,
CG2120, CG2124, CG2162, CG2186, CG2201, CG2202, CG2211, CG2217, CG2224, CG2225, CG2246, CG2247, CG2256, CG2260, CG2310, CG2321, CG2519, CG2533, CG2540, CG2604, CG2608, CG2611, CG2641, CG2685, CG2691,
CG2694, CG2701, CG2712, CG2747, CG2790, CG2811, CG2818, CG2852, CG2865, CG2887, CG2889, CG2906, CG2909, CG2915, CG2924, CG2926, CG2931, CG2938, CG2972, CG2993, CG30010, CG30015, CG3008, CG3009, CG30091,
CG30094, CG30120, CG30122, CG30156, CG30161, CG3021, CG30289, CG30291, CG30338, CG30344, CG3036, CG3038, CG30380, CG30389, CG30394, CG3040, CG30414, CG30428, CG3045, CG30496, CG3061, CG3065, CG3071, CG3085, CG31021,
CG3104, CG31041, CG31064, CG3107, CG31098, CG31122, CG31125, CG31126, CG31141, CG31156, CG31220, CG31229, CG31249, CG31278, CG31279, CG31344, CG31441, CG31457, CG3149, CG31510, CG31516, CG31522, CG31549, CG3156, CG31626,
CG3163, CG31637, CG31643, CG31650, CG31678, CG31688, CG31717, CG31743, CG31751, CG31759, CG31776, CG31793, CG31798, CG31886, CG31898, CG31922, CG31928, CG31955, CG31957, CG3198, CG31998, CG32017, CG32022, CG32061, CG32066,
CG32075, CG32100, CG32107, CG32147, CG32176, CG32221, CG3224, CG32243, CG3225, CG32263, CG32301, CG32313, CG32407, CG32409, CG32452, CG32473, CG32486, CG32500, CG3251, CG32512, CG3253, CG32533, CG32536, CG32537, CG32547,
CG32573, CG32576, CG32579, CG32590, CG32638, CG32679, CG32700, CG32767, CG3277, CG32772, CG32809, CG3281, CG32812, CG32814, CG32816, CG32832, CG32856, CG3294, CG33062, CG33080, CG3309, CG33090, CG33095, CG33096, CG33108,
CG33111, CG33155, CG33158, CG33169, CG33170, CG33177, CG33203, CG33217, CG33228, CG33230, CG33272, CG33307, CG3337, CG33465, CG33474, CG33493, CG33494, CG33514, CG33523, CG3358, CG33632, CG33635, CG33672, CG33679, CG33791,
CG33792, CG3386, CG33932, CG33947, CG33981, CG33995, CG34001, CG34015, CG34033, CG34054, CG3407, CG34126, CG34132, CG34133, CG34150, CG34164, CG3420, CG34203, CG34228, CG34250, CG34253, CG34288, CG34290, CG34293, CG3430,
CG34308, CG34310, CG34313, CG34334, CG34345, CG34347, CG34348, CG34355, CG3436, CG34370, CG34376, CG34434, CG3448, CG3511, CG3527, CG3548, CG3556, CG3558, CG3566, CG3587, CG3589, CG3603, CG3609, CG3625, CG3626,
CG3631, CG3632, CG3638, CG3651, CG3662, CG3726, CG3735, CG3740, CG3748, CG3764, CG3776, CG3788, CG3808, CG3815, CG3847, CG3857, CG3862, CG3894, CG3902, CG3918, CG3919, CG4004, CG40045, CG40191, CG4022,
CG40228, CG4036, CG4041, CG4042, CG40439, CG40472, CG4049, CG4074, CG4080, CG41099, CG41128, CG4119, CG41378, CG4174, CG4186, CG42233, CG42238, CG42245, CG42258, CG42260, CG42268, CG42271, CG4230, CG42306, CG42340,
CG42353, CG42360, CG42361, CG42375, CG42379, CG4238, CG42380, CG42381, CG4239, CG42445, CG42488, CG42495, CG42496, CG42497, CG42512, CG42516, CG42518, CG42524, CG42526, CG42535, CG42536, CG42542, CG42553, CG42568, CG42613,
CG42637, CG42663, CG42680, CG4269, CG42697, CG42699, CG42724, CG42740, CG42748, CG42784, CG42788, CG42806, CG4281, CG42813, CG42832, CG4293, CG4294, CG43062, CG43072, CG43102, CG4318, CG43191, CG43229, CG43273, CG43293,
CG4332, CG43346, CG43367, CG4338, CG4360, CG4364, CG43658, CG43736, CG43739, CG43844, CG43845, CG43886, CG43954, CG44000, CG44001, CG44088, CG44194, CG44286, CG44325, CG4440, CG4452, CG4456, CG44774, CG4497, CG4502,
CG45049, CG45085, CG45086, CG45087, CG45088, CG45092, CG45101, CG4511, CG45263, CG4570, CG4592, CG4594, CG4615, CG4619, CG4627, CG46306, CG46308, CG46310, CG46311, CG46312, CG4645, CG4678, CG4679, CG4707, CG4743,
CG4806, CG4860, CG4887, CG4911, CG4927, CG4935, CG4942, CG4949, CG4970, CG4972, CG4991, CG5004, CG5013, CG5056, CG5068, CG5087, CG5098, CG5112, CG5114, CG5116, CG5149, CG5180, CG5214, CG5235, CG5254,
CG5273, CG5276, CG5290, CG5292, CG5339, CG5346, CG5355, CG5359, CG5377, CG5382, CG5439, CG5446, CG5455, CG5478, CG5498, CG5500, CG5510, CG5515, CG5611, CG5674, CG5676, CG5708, CG5721, CG5757, CG5758,
CG5793, CG5800, CG5805, CG5808, CG5815, CG5823, CG5877, CG5886, CG5913, CG5916, CG5937, CG5946, CG5961, CG5973, CG5989, CG6005, CG6006, CG6040, CG6051, CG6073, CG6094, CG6144, CG6178, CG6191, CG6195,
CG6230, CG6231, CG6282, CG6294, CG6299, CG6310, CG6324, CG6340, CG6345, CG6420, CG6421, CG6425, CG6429, CG6443, CG6465, CG6470, CG6479, CG6495, CG6511, CG6550, CG6565, CG6567, CG6574, CG6583, CG6621,
CG6650, CG6656, CG6659, CG6685, CG6693, CG6695, CG6726, CG6729, CG6766, CG6788, CG6791, CG6805, CG6833, CG6878, CG6885, CG6891, CG6908, CG6923, CG6928, CG6961, CG6966, CG6983, CG6984, CG7006, CG7011,
CG7024, CG7029, CG7049, CG7065, CG7071, CG7101, CG7120, CG7130, CG7149, CG7156, CG7168, CG7183, CG7218, CG7220, CG7227, CG7231, CG7272, CG7275, CG7322, CG7326, CG7328, CG7332, CG7382, CG7394, CG7430,
CG7484, CG7506, CG7509, CG7518, CG7523, CG7544, CG7546, CG7564, CG7600, CG7601, CG7632, CG7639, CG7655, CG7656, CG7692, CG7706, CG7707, CG7720, CG7739, CG7744, CG7745, CG7772, CG7785, CG7789, CG7800,
CG7849, CG7872, CG7878, CG7879, CG7881, CG7914, CG7943, CG7945, CG7950, CG7987, CG7988, CG8003, CG8004, CG8010, CG8026, CG8031, CG8032, CG8034, CG8036, CG8043, CG8051, CG8079, CG8089, CG8097, CG8128,
CG8132, CG8135, CG8155, CG8173, CG8176, CG8188, CG8204, CG8230, CG8249, CG8281, CG8289, CG8298, CG8306, CG8312, CG8314, CG8353, CG8360, CG8366, CG8372, CG8379, CG8389, CG8399, CG8414, CG8500, CG8516,
CG8520, CG8531, CG8547, CG8578, CG8611, CG8613, CG8617, CG8635, CG8668, CG8671, CG8675, CG8677, CG8765, CG8778, CG8788, CG8814, CG8834, CG8837, CG8839, CG8861, CG8891, CG8892, CG8908, CG8915, CG8924,
CG8927, CG8939, CG8944, CG8950, CG9003, CG9004, CG9008, CG9018, CG9044, CG9107, CG9114, CG9117, CG9135, CG9154, CG9166, CG9171, CG9175, CG9205, CG9213, CG9215, CG9231, CG9281, CG9286, CG9288, CG9300,
CG9302, CG9304, CG9328, CG9330, CG9344, CG9356, CG9380, CG9386, CG9393, CG9399, CG9426, CG9436, CG9485, CG9515, CG9547, CG9577, CG9586, CG9609, CG9626, CG9643, CG9662, CG9663, CG9674, CG9752, CG9776,
CG9784, CG9795, CG9801, CG9837, CG9849, CG9853, CG9902, CG9915, CG9917, CG9920, CG9921, CG9932, CG9945, CG9948, CG9986, CG9988, CG9992, Charon, chas, chb, Chc, Chchd2, Chchd3, Chd3, Chd64,
CheA56a, CheB93a, CheB93b, cher, Chi, chic, chico, chif, chk, CHKov1, Chmp1, CHMP2B, chn, CHOp24, chrb, Chro, Cht8, CIA30, CIAPIN1, cib, cic, cindr, Cip4, Ciz1, ck,
CkIalpha, CkIIalpha, CkIIbeta, ckn, Cks30A, Cks85A, cl, Clamp, Claspin, ClC-c, Clic, CLIP-190, ClpP, ClpX, cm, cmet, Cmtr1, cN-IIIB, CNBP, cnc, Cnep1r2, cni, cnn, cno, Cnot4,
Cnx99A, Coa7, Cog3, Cog4, conu, conv, Coq2, Coq3, Coq4, Coq5, Coq7, Coq8, Coq9, CoRest, Corin, coro, corolla, Cortactin, corto, cos, COX5A, COX5B, COX6B, COX7A, COX7AL2,
COX7B, COX7C, COX8, Cp190, cpa, cpo, Cpr, Cpr60D, Cpsf160, CPT2, CR11386, CR14798, CR15345, CR33221, CR33222, CR40190, CR42875, CR43142, CR43240, CR43361, CR43670, CR44383, CR45716, crc, CrebB,
CRIF, crim, Crk, crm, crok, CROT, crp, crq, Crtc, Csk, CSN3, CSN6, CSN7, Csp, csw, cta, CtBP, Ctl2, ctp, Ctr1A, Ctr9, ctrip, CtsB, CtsF, CtsK1,
CtsL1, CtsL4, cu, Cubn2, cue, Cul1, Cul2, Cul5, cutlet, cv, cv-2, CycA, CycB, CycB3, CycC, CycD, CycE, CycG, CycK, CycT, Cyfip, CYLD, Cyp1, Cyp12a5, cyp33,
Cyp4ae1, Cyp6a22, Cyp6t1, Cypl, cyr, CysRS, cyst, Cyt-b5, Cyt-c-p, D1, D19B, D2hgdh, d4, da, DAAM, Daao1, Dab, dachs, dah, Dap160, Daxx, Dbct, dbe, Dbp80, DCAF12,
dco, DCTN4-p62, DCTN5-p25, Dd, Ddx1, Deaf1, del, Det, Df31, Dfd, Dg, Dgkepsilon, Dgp-1, dgrn, dgt1, dgt3, Dh44, Dhc36C, Dhc64C, dhd, Dhdds, DhpD, Dhpr, Dhps, Dhx15,
dia, Diap1, Diap2, Dic1, Diedel, Dif, dikar, Dip-B, DIP-epsilon, DIP1, DIP2, Dis3, disco, disco-r, disp, dj-1beta, Dlc90F, Dlg5, Dlic, Dlip1, dlp, dmpd, dmrt93B, dmt, Dmtn,
DnaJ-60, DnaJ-H, DNAlig4, dnc, dnk, dnr1, dnt, Doa, dob, dock, dod, Dok, Dolk, dom, dome, dor, Dora, dos, Dp, Dp1, DPCoAC, Dph1, Dph2, Dph3, Dph4,
Dpit47, Dpm2, Dpm3, dpr14, dpr18, dpr2, dpr6, Dr, Drak, Drat, dre4, Dredd, Drep2, Drice, drk, drm, Droj2, Dronc, drongo, Drp1, Drsl6, Dscam1, dsh, Dsp1, dtn,
Dtwd2, Duba, DUBAI, dup, Dus3, dUTPase, dve, dwg, dx, Dyb, Dyrk3, Dysb, E(bx), E(Pc), e(r), E(spl)mbeta-HLH, E(var)3-9, e(y)3, E(z), E2f1, E5, Eaf, Eaf6, eas, east,
ebd1, ebi, ebo, ec, Echs1, ECSIT, Edem1, edl, EDTP, eEF1alpha1, eEF1delta, eEF1gamma, eEF2, eEF5, Efa6, eff, Efr, Egfr, egh, egl, Eglp1, Eglp4, Egm, Eh, Ehbp1,
eIF1, eIF1A, eIF2A, eIF2alpha, eIF2Bbeta, eIF2Bdelta, eIF2Bepsilon, eIF2Bgamma, eIF3a, eIF3b, eIF3c, eIF3d1, eIF3g1, eIF3h, eIF3j, eIF4A, eIF4B, eIF4E1, eIF4G1, eIF4G2, eIF4H1, eIF5, eIF5B, Eip63E, Eip74EF,
Eip75B, elB, elm, EloB, Elp1, Elp2, Elp4, Elp6, Elys, ema, emb, emc, EMC1, EMC5, EMC6, EMC7, en, EndoB, EndoG, EndoGI, endos, Eno, enok, Enoph, Eph,
Ephrin, eRF1, eRF3, Ero1L, ERp44, ERR, esc, Esyt2, Etfb, Ets96B, Ets97D, Evi5, exd, Exn, Exo84, exu, ey, eyg, fab1, fabp, Faf2, fal, FAM21, Fam92, Fancm,
fand, Fas1, FASN1, Fatp1, fax, FBgn0003888, FBgn0010812, FBgn0014002, FBgn0015393, FBgn0016080, FBgn0022772, FBgn0026370, FBgn0028336, FBgn0028974, FBgn0029899, FBgn0030170, FBgn0032361, FBgn0033075, FBgn0033356, FBgn0033465, FBgn0034496, FBgn0035707, FBgn0035987, FBgn0036125, FBgn0036999,
FBgn0037010, FBgn0037636, FBgn0038421, FBgn0038639, FBgn0039177, FBgn0039450, FBgn0039959, FBgn0040237, FBgn0044510, FBgn0051713, FBgn0052226, FBgn0053199, FBgn0058178, FBgn0082953, FBgn0086047, FBgn0259234, FBgn0259700, FBgn0259704, FBgn0259705, FBgn0259979, FBgn0260441, FBgn0261014, FBgn0261353, FBgn0261381, FBgn0262511,
FBgn0263039, FBgn0263740, FBgn0263755, FBgn0264816, FBgn0265180, FBgn0265189, FBgn0265190, FBgn0265191, FBgn0265434, FBgn0265988, FBgn0267912, FBgn0284250, FBgn0285962, fbl, Fbl6, FBXO11, Fbxo42, Fcp1, fdl, FeCH, Fem-1, feo, Fer1HCH, Fer2LCH, fh,
Fib, Fibp, FIG4, Fign, fipi, Fis1, Fit1, Fitm, Fkbp12, Fkbp39, Fkbp59, fl(2)d, Flad1, flfl, fliI, Flo2, flw, Fmo-2, Fmr1, foi, fok, for, FoxK, Fpgs1, Fpps,
fra, frc, FRG1, frj, Frl, frtz, fry, fs(1)h, fs(1)K10, fs(1)N, fs(1)Yb, Fs(2)Ket, fs(2)ltoPP43, fsd, Fsn, ftz-f1, fu, Fuca, FucT6, Fur1, futsch, fwd, fy, fz4, fzr,
fzy, g, G9a, GAA1, Gabat, Gadd45, Gale, galectin, Galk, galla-1, Galphai, Galphao, Galphaq, Galphas, Gapdh1, Gapdh2, Gapvd1, GATAd, gb, Gbeta13F, Gbeta76C, Gbs-70E, GC1, GCC185, Gclc
